Organism: Homo sapiens
Source: Enrichr library Rare Diseases AutoRIF Gene Lists
Set type: genes associated with a disease
Resource: https://amp.pharm.mssm.edu/geneshot/

Genes (30):
ACR, AFP, ANG, BAD, BMP4, C3, CD34, CD44, CFP, CHST11, FH, GAL, HEYL, HLA-B, HLA-G, HP, IDE, IL13, ITCH, MAL, MARCO, MSC, NSF, OSCAR, POMC,
RAN, REN, RHO, TARS1, TNF

Gene list: Scleredema
